Organism: Homo sapiens
Source: Harmonizome dataset HuGE Navigator Gene-Phenotype Associations
Set type: phenotype
Association: gene-phenotype associations by automated GWAS curation
Measurement: genetic association by text-mining

Genes (18):
NAT2, GSTM1, MTHFR, PON1, CYP2C19, CYP2E1, SLC6A4, ALDH2, GSTT1, PON2, GSTP1, UGT1A1, NAT1, CCKBR, SOD2, CYP2D6, CYP2C9, CYP3A5

Gene list: Multiple Chemical Sensitivity
A syndrome that is an adverse physical reaction to low levels of many common chemicals. (Human Disease Ontology, DOID_4661)
